# ZNF578 (zinc finger protein 578)

Organism: Homo sapiens
Source: ChEA3 tissue library, all tissues
Content: genes co-expressed with the factor in samples of this tissue

Co-expressed genes (300):
AC008686.1, GCM1, RP11-354K4.1, VDAC1P8, SULT1A1, ARK2C, ARHGEF10, CFAP251, TTL, FKBP9P1, MTHFD2P1, RP5-928E24.4, CSF2RA, RP11-329N22.2, MAS1, GPR35, LRRC37A, HMGN1P14, ZNF493, EMX2, KLLN, ZNF688, IBA57, GBP1P1, RP11-93O17.2,
NTNG1, PLAG1, RPS3AP46, FEM1A, CDKL1, NOVA2, COG8, DNAJB5P1, HTATSF1P1, PCNX2, PCDHB1, SALL4, PDGFA, SRGAP1, CPEB1, DCUN1D3, CHST5, ALG14, PGBD4, FLCN, ATF6, NUBPL, SYT12, AC091493.1, CNR2,
FZD5, RHD, SLC25A48, UBTFL9, LYPD4, MYO3B, RP11-38O23.4, MS4A2, ZNF66, RP11-503N18.5, RAB12, RPGRIP1, RNASEH2B, SCRG1, SLC60A2P1, TRIM72, PDZD7, GPR85, SCUBE1, PPM1N, AC004386.4, SHOX, SFI1, GPLD1, PPIL6,
PTGIR, RP1-34L19.1, PPARG, OSBPL6, FANCD2, ZNF414, MEIOC, RP11-43P5.1, EFR3B, RSKR, RP5-994D16.11, CTD-2062F14.2, RP11-484L7.1, MARVELD2, CRB1, RP11-24B13.2, FIS1, GSTO2, RP11-358L22.2, RP11-350G24.2, ABC7-42418200C9.1, EEF1A1P31, HNRNPA1P54, PLEKHA3, FGF8,
RP11-628J14.1, MMACHC, RP11-154D6.2, NOG, CICP27, CACNA1A, BROX, LRRC74B, MEMO1, DPPA4, RPS2P45, RNF122, RP11-113I24.1, SLITRK5, RAD52, TTC39C, TTLL5, BPNT1, IL1RAPL1, MORC2, AFMID, SERAC1, SUZ12P1, USF1, PIGM,
EXOSC6, MOGAT3, ERCC4, BTN3A2, SLITRK2, ADRB1, MYO15A, GTF2IP12, PPARA, ZNF557, RP3-455H14.1, TXN2, MIX23, BTBD7P1, DPP6, KRTAP5-4, C2orf78, SPATA4, ZNF891, LIPH, CTD-2521M24.4, AC002429.5, LPIN3, LRP12, GDPGP1,
SCLY, RPSAP48, FGF18, RRN3P3, RP11-527L4.9, RP11-473P24.2, USP27X, DNASE1, AKAP4, PEAK3, MS4A10, UBTFL11, DAW1, VPS53, RPS6KA6, HSFY1P1, SSH1, GANC, KCNJ3, STPG1, SPATA31C1, NABP1, KB-1980E6.2, SLC25A45, RP11-1109M24.13,
SAG, CD47, RPL32P3, VRK3, MORN3, NIFKP4, CCBE1, ZNF26, U51561.1, FAM124A, TFAP4, LRRC37A9P, MARCKSL1P2, SPATA31A1, RP11-98J23.1, TIMM50, SLC36A2, C21orf140, BCDIN3D, IRGC, SENP2, SPATA17, PDE11A, CRISP2, CTAGE1,
MAPKBP1, FAM110D, WNT3, KIAA1210, C10orf67, ZNF320, SIX3, ZNF70, RP11-760D2.10, C9orf50, RP11-249L12.1, XPNPEP3, DR1, PARD6B, SPATA31A5, TRIML2, PPIAL4G, ZBTB8B, RGPD3, ZSCAN5A, MSI1, KXD1, RNF150, AC000367.1, AKNAD1,
ZBTB8A, SOFU1, NSUN4, DNAL1, CA5A, AARSD1, RP11-384K6.6, CMB9-22P13.1, CEP43, AP4S1, KCNJ2, LRRC74A, ZNF397, NEK8, FSCB, SDC3, LRRC37A12P, COMMD4, FBXL17, RPS6P21, RAD21L1, CHST6, GPATCH2, LRRC37A3, WBP2NL,
ARID3A, HNRNPA1P40, TPD52L3, ATP1A4, FAM184B, RP11-266L9.3, RSRC1, HES7, HSFY1, GTSF1L, ITPRIPL1, KCNMB1, POU2F3, MARVELD3, METTL16, VSIG10, SPATA31C2, LRTM3, CALR3, RGS16, HSFY2, ZBTB20, SRGAP2B, RP11-347C12.3, NDUFS7,
AC073055.2, TRIM42, SLC4A1, SPATA31A3, ZC2HC1C, LMO3, DNAJB7, EIF4BP8, C4orf36, MS4A14, RP11-324H7.1, CTC-543D15.1, ANKS4B, HS3ST1, ZNF347, TRIM38, KIF3B, GPALPP1, TSLIG1, DNMT3A, TCP11, ZNG1E, LRRC69, STK33P1, CRX
